Compound: CYTISINE
Species: Homo sapiens
Database: DSigDB
Evidence: Therapeutic Target Database

Inhibitor (6):
CHRNB2, CHRFAM7A, CHRNA2, CHRNA4, CHRNB4, CHRNA7
